Organism: Homo sapiens
Source: MSigDB 2026.2.Hs, Human Phenotype Ontology

Members (9):
FRAS1, RAG2, FOXN1, RAG1, ADA, JAK3, IL2RG, EXTL3, SMARCAL1

Set: HP_SEVERE_T_CELL_IMMUNODEFICIENCY
Severe T-cell immunodeficiency. A primary immune deficiency that is characterized by defects or deficiencies of T-lymphocytes that causes specific susceptibility to intracellular micro-organisms. [PMID:18755723]
Exact source: HP:0005352
